G protein-coupled acetylcholine receptor signaling pathway
Xenopus laevis, Gene Ontology annotations

A G protein-coupled receptor signaling pathway initiated by a ligand binding to an acetylcholine receptor on the surface of a target cell, and ends with regulation of a downstream cellular process, e.g. transcription.

Identifier: GO:0007213
Synonyms: acetylcholine receptor signalling, muscarinic pathway; G-protein coupled acetylcholine receptor signaling pathway; muscarinic acetylcholine receptor signaling pathway
Parent terms: is a G protein-coupled receptor signaling pathway; is a acetylcholine receptor signaling pathway
Aspect: biological process
Evidence codes: ISS sequence or structural similarity

Genes annotated directly (3):
- gnaq.L (guanine nucleotide binding protein (G protein), q polypeptide L homeolog): acts upstream of or within, ISS (occurs in pinealocyte)
- gna11.L (guanine nucleotide binding protein (G protein), alpha 11 (Gq class) L homeolog): acts upstream of or within, ISS (occurs in pinealocyte)
- gnaq.S (guanine nucleotide binding protein (G protein), q polypeptide S homeolog): acts upstream of or within, ISS (occurs in pinealocyte)
